Relations of Homo sapiens B4GALT6 in MSigDB transcription factor motif sets, through Pathway Commons

B4GALT6 has its expression controlled by LMO2; TCF3.